GlyGen Glycosylated Proteins
Organism: Homo sapiens
Source: Harmonizome
Proteins glycosylated by saccharide ligands from glycosylation site citations

TIMP1 (G20751GZ)
KLK1 (G60963AS)
SERPINA1 (G28362DW)
MMP1 (G38349VC)
EPO, KLK3 (G84331QL)
KLK3 (G91337ZP)
ORM2 (G14050KB)
KLK1 (G09150LP)
